Organism: Mus musculus
Source: miEAA, miRTarBase mature

microRNAs (3):
- mmu-miR-203-3p
- mmu-miR-23b-3p
- mmu-miR-23a-3p

microRNA set: Rbm44
